GAD Gene-Disease Associations
Organism: Homo sapiens
Source: Harmonizome
Gene-disease associations curated from genetic association studies

## dna damage; neoplasms
disease cluster belonging to disease group cancer (Genetic Association Database)
Genes: CYP1A1, CYP1B1, GSTM1, GSTT2

## creutzfeldt-jakob disease; creutzfeldt-jakob syndrome; familial mediterranean fever
disease cluster belonging to disease group neurological (Genetic Association Database)
Genes: MEFV

## brain ischemia; diabetes mellitus; hyperlipidemias; hypertension; intracranial embolism
disease cluster belonging to disease group cardiovascular (Genetic Association Database)
Genes: MTAP

## thyroid dysgenesis
Genes: FOXE1, TAFAZZIN

## alcohol abuse; nicotine dependence
disease cluster belonging to disease group chemdependency (Genetic Association Database)
Genes: SLC18A2

## carcinoma, non-small-cell lung; lung neoplasms; pleural effusion, malignant
disease cluster belonging to disease group cancer (Genetic Association Database)
Genes: EGFR

## diabetes mellitus, type 1; diabetes mellitus, type 2; insulin resistance; obesity
disease cluster belonging to disease group metabolic (Genetic Association Database)
Genes: SOCS1

## diabetes mellitus, type 2; diabetic nephropathies
disease cluster belonging to disease group metabolic (Genetic Association Database)
Genes: ACE, APOE, NOS3

## body mass; cholesterol; triglycerides; insulin; glucose; blood pressure, arterial
disease cluster belonging to disease group metabolic (Genetic Association Database)
Genes: INS, INSR, IRS1

## nephropathy, diabetic; blood pressure, arterial; proteinuria
disease cluster belonging to disease group renal (Genetic Association Database)
Genes: ACE, AGT, AGTR1

## drug toxicity; precursor cell lymphoblastic leukemia-lymphoma
disease cluster belonging to disease group pharmacogenomic (Genetic Association Database)
Genes: MTHFR, RFC1, TPMT

## lipid metabolism disorders; obesity
disease cluster belonging to disease group metabolic (Genetic Association Database)
Genes: FOXC2

## carcinoma, squamous cell; gingival neoplasms; mandibular neoplasms; maxillary neoplasms; mouth neoplasms; tongue neoplasms
disease cluster belonging to disease group cancer (Genetic Association Database)
Genes: BRAF, KRAS, PIK3CA

## anemia, sickle cell; kidney diseases; lung diseases; nervous system diseases
disease cluster belonging to disease group hematological (Genetic Association Database)
Genes: ACKR1

## renal insufficiency, chronic
Genes: APOE

## breast neoplasms; neoplasms, multiple primary; ovarian neoplasms
disease cluster belonging to disease group cancer (Genetic Association Database)
Genes: BRCA1, BRCA2

## ischemia; stroke
disease cluster belonging to disease group unknown (Genetic Association Database)
Genes: FGA, FGB, FGG, MTHFR, NOS3, PROZ

## atrial fibrillation; hypertension
disease cluster belonging to disease group cardiovascular (Genetic Association Database)
Genes: ADRB1, ADRB2, ADRB3, GJA5, KCNH2, TGFB1

## carcinoma, papillary; cell transformation, neoplastic; goiter, nodular; thyroid neoplasms
disease cluster belonging to disease group cancer (Genetic Association Database)
Genes: NKX2-1

## birth weight; premature birth
disease cluster belonging to disease group metabolic (Genetic Association Database)
Genes: ACE, CRHR2, GSTT1

## hiv infections; hiv seropositivity; papillomavirus infections; [x]human immunodeficiency virus disease
disease cluster belonging to disease group infection (Genetic Association Database)
Genes: IL10

## body weight; overweight
disease cluster belonging to disease group unknown (Genetic Association Database)
Genes: ARHGAP35, CNTF, PPARG

## plasma no metabolite levels
disease cluster belonging to disease group metabolic (Genetic Association Database)
Genes: NOS3

## chronic fatigue syndrome
A syndrome that involves prolonged and severe tiredness or weariness that is unrelated to exertion, is not relieved by rest and for a minimum of six months and is not directly caused by other conditions. (Human Disease Ontology, DOID_8544)
Genes: DISC1, HLA-DQA1, HLA-DQB1, HLA-DRB1, SERPINA6, SLC6A4

## pulmonary embolism; pulmonary embolisms; recurrence; venous thrombosis
disease cluster belonging to disease group cardiovascular (Genetic Association Database)
Genes: F2, F5

## esophageal neoplasms; flushing; laryngeal neoplasm; laryngeal neoplasms; mouth neoplasms; oesophageal neoplasm; pharyngeal neoplasms
disease cluster belonging to disease group cancer (Genetic Association Database)
Genes: ALDH2

## serum cholesterol and ldl-cholesterol levels
disease cluster belonging to disease group metabolic (Genetic Association Database)
Genes: APOB

## calcinosis; coronary artery disease; kidney failure, chronic
disease cluster belonging to disease group unknown (Genetic Association Database)
Genes: ENPP1

## lupus erythematosus, systemic; tuberculosis
disease cluster belonging to disease group immune (Genetic Association Database)
Genes: TIRAP

## triplet repeat expansion at fraxa and fraxe
disease cluster belonging to disease group other (Genetic Association Database)
Genes: FMR1, AFF2

